Organism: Homo sapiens
Source: Probes & Drugs

Targets (22):
- ADRA1A (adrenoceptor alpha 1A): biochemical pActivity 5.79
- ADRA1B (adrenoceptor alpha 1B): biochemical pActivity 5.79
- ADRA1D (adrenoceptor alpha 1D): biochemical pActivity 5.79
- ALOX15 (arachidonate 15-lipoxygenase): biochemical pActivity 4.6
- BLM (BLM RecQ like helicase): biochemical pActivity 8.46
- CHRM1 (cholinergic receptor muscarinic 1): biochemical pActivity 5.75
- CYP3A4 (cytochrome P450 family 3 subfamily A member 4): biochemical pActivity 5.45
- FTL (ferritin light chain): biochemical pActivity 4.85
- GMNN (geminin DNA replication inhibitor): biochemical pActivity 4.45
- GRIN1 (glutamate ionotropic receptor NMDA type subunit 1): inhibitor; biochemical pActivity 6.52
- GRIN2A (glutamate ionotropic receptor NMDA type subunit 2A): cellular pActivity 4.0
- GRIN2B (glutamate ionotropic receptor NMDA type subunit 2B): inhibitor; biochemical pActivity 7.89; cellular pActivity 7.89
- GRIN2C (glutamate ionotropic receptor NMDA type subunit 2C): biochemical pActivity 6.0
- IMPA1 (inositol monophosphatase 1): biochemical pActivity 5.8
- MTOR (mechanistic target of rapamycin kinase): cellular pActivity 4.83
- NFKB1 (nuclear factor kappa B subunit 1): biochemical pActivity 4.95
- NPSR1 (neuropeptide S receptor 1): biochemical pActivity 4.5
- SIGMAR1 (sigma receptor chaperone 1): biochemical pActivity 7.03
- THPO (thrombopoietin): biochemical pActivity 4.8
- TMEM97 (transmembrane protein 97): biochemical pActivity 7.15
- TP53 (tumor protein p53): biochemical pActivity 4.5
- TSHR (thyroid stimulating hormone receptor): biochemical pActivity 4.4

Compound: ELIPRODIL
